Organism: Mus musculus
Source: TFLink, small-scale evidence

Targets (1):
- Bglap2 (bone gamma-carboxyglutamate protein 2): inferred by curator [TRRUST]; PMID 17439944, 29087512

Transcription factor: Ifi204 (interferon activated gene 204)
